# dopamine receptor signaling pathway (GO:0007212)

Organism: Drosophila melanogaster
Source: FlyEnrichr library GO Biological Process GeneRIF Predicted zscore
Set type: genes predicted for the term from their co-expression with genes already linked to it

Genes (79):
jing, Mrtf, rg, Wnt5, dally, ewg, Pka-C1, elB, CHES-1-like, CenG1A, 2mit, pum, wdb, Toll-7, ths, kug, PlexB, grh, fs(1)h, drl, Dys, Met, N, Dad, CadN,
Ptp10D, Ten-a, chn, AGO1, Nrg, toy, S6kII, Mef2, rut, Sema1a, spen, PDZ-GEF, dlg1, RhoGAPp190, Fak, tara, pan, trn, Nrx-IV, kn, ey, Nf1, Tollo, bchs, Sxl,
ab, bun, Sema2b, Fas3, Cirl, Eip75B, TBPH, klar, zfh2, vn, Psi, Eph, chinmo, emc, elav, Rbfox1, sd, 18w, Pcf11, wnd, ft, Lar, nkd, heph, noc,
Lrrk, beta-Spec, EcR, DCP2
